Organism: Homo sapiens
Source: Harmonizome dataset Reactome Pathways 2014
Set type: pathway

Genes (23):
CLP1, SNRPE, NCBP1, PAPOLA, CSTF2, PCF11, CPSF2, CSTF1, CPSF1, LSM10, CPSF7, SNRPF, NCBP2, SNRPB, CPSF3, SLBP, SNRPD3, CSTF3, ZNF473, PABPN1, LSM11, NUDT21, SNRPG

Gene set: Processing of Capped Intronless Pre-mRNA
Link: http://www.reactome.org/PathwayBrowser/#/R-HSA-75067
